Organism: Homo sapiens
Source: DGIdb

Targets (9):
- CHRM1 (cholinergic receptor muscarinic 1): inhibitor; ChEMBL, GuideToPharmacology, TEND, TTD, TdgClinicalTrial
- CHRM2 (cholinergic receptor muscarinic 2): inhibitor; GuideToPharmacology
- CHRM3 (cholinergic receptor muscarinic 3): inhibitor; ChEMBL, GuideToPharmacology
- CHRM4 (cholinergic receptor muscarinic 4): inhibitor; GuideToPharmacology
- CYP1A2 (cytochrome P450 family 1 subfamily A member 2): DTC
- CYP2D6 (cytochrome P450 family 2 subfamily D member 6 (gene/pseudogene)): DTC
- CYP3A4 (cytochrome P450 family 3 subfamily A member 4): DTC
- DRD1 (dopamine receptor D1): DTC
- EHMT2 (euchromatic histone lysine methyltransferase 2): DTC

Compound: DICYCLOMINE HYDROCHLORIDE
